Gene set: euchromatin (GO:0000791)
Species: Drosophila melanogaster
Database: FlyEnrichr library GO Cellular Component 2018
Set type: genes annotated to a Gene Ontology cellular component

Genes (26):
akirin, AlkB, Bap60, e(y)3, G9a, HP1b, HP1c, Jarid2, jumu, La, lin-52, Mgtor, mu2, Myb, Nup153, Parp1, piwi, prod, Rel, row, Set1, Sin3A, Su(var)205, Top1, Trl,
woc
